Skeletal muscle atrophy (part 2 of 2)
Homo sapiens, Human Phenotype Ontology gene annotations

The presence of skeletal muscular atrophy (which is also known as amyotrophy).

Identifier: HP:0003202
Synonyms: Amyotrophy; Amyotrophy involving the extremities; Muscle atrophy; Muscle atrophy, neurogenic; Muscle degeneration; Muscle hypotrophy
Parent terms: is a Abnormal skeletal muscle morphology
Child terms with annotated genes: Distal amyotrophy (234); Scapuloperoneal amyotrophy (5); Generalized amyotrophy (94); Limb-girdle muscle atrophy (38); Proximal amyotrophy (60); Lower limb amyotrophy (96); Spinal muscular atrophy (23); Nonprogressive muscular atrophy (1); Peroneal muscle atrophy (13); Upper limb amyotrophy (93); Sternocleidomastoid amyotrophy (4); Pectoralis amyotrophy (6)

Genes with this phenotype in their diseases, continued:
- NEU1: sialidosis type 2 (OMIM:256550); Sialidosis type 1 (ORPHA:812, frequent)
- NIPA1: Autosomal dominant spastic paraplegia type 6 (ORPHA:100988, frequent)
- NOP56: spinocerebellar ataxia type 36 (OMIM:614153, 9/14); Spinocerebellar ataxia type 36 (ORPHA:276198, frequent)
- NPHP1 (nephrocystin 1): Bardet-Biedl syndrome (ORPHA:110, occasional)
- NPPA: Isolated atrial standstill (ORPHA:1344, occasional)
- NT5C2: hereditary spastic paraplegia 45 (OMIM:613162, 8/10)
- NUP88: fetal akinesia deformation sequence 4 (OMIM:618393, 3/5)
- OGDH: Oxoglutaric aciduria (ORPHA:31, very frequent)
- OPA1: Autosomal dominant optic atrophy, classic form (ORPHA:98673, very rare); mitochondrial DNA depletion syndrome 14B (cardioencephalomyopathic type) (OMIM:616896, 1/2)
- OPTN: Amyotrophic lateral sclerosis (ORPHA:803, frequent)
- PAX7: myopathy, congenital, progressive, with scoliosis (OMIM:618578)
- PEX5: rhizomelic chondrodysplasia punctata type 5 (OMIM:616716, 3/4)
- PEX7: Adult Refsum disease (ORPHA:773, frequent)
- PFKM: Glycogen storage disease due to muscle phosphofructokinase deficiency (ORPHA:371, frequent)
- PFN1: amyotrophic lateral sclerosis type 18 (OMIM:614808); Amyotrophic lateral sclerosis (ORPHA:803, frequent)
- PGAP1: intellectual disability, autosomal recessive 42 (OMIM:615802, 1/2)
- PHF6: Borjeson-Forssman-Lehmann syndrome (ORPHA:127, occasional)
- PHKA1: Glycogen storage disease due to muscle phosphorylase kinase deficiency (ORPHA:715, occasional); glycogen storage disease IXd (OMIM:300559)
- PHKA2: Glycogen storage disease due to liver phosphorylase kinase deficiency (ORPHA:264580, occasional)
- PHKB: Glycogen storage disease due to liver and muscle phosphorylase kinase deficiency (ORPHA:79240, occasional)
- PHKG1: Glycogen storage disease due to muscle phosphorylase kinase deficiency (ORPHA:715, occasional)
- PHKG2: Glycogen storage disease due to liver phosphorylase kinase deficiency (ORPHA:264580, occasional)
- PHYH: Adult Refsum disease (ORPHA:773, frequent)
- PI4K2A: neurodevelopmental disorder with hyperkinetic movements, seizures, and structural brain abnormalities (OMIM:620732, 2/4)
- PIEZO2: Marden-Walker syndrome (ORPHA:2461, very frequent)
- PIGA: multiple congenital anomalies-hypotonia-seizures syndrome 2 (OMIM:300868, 1/1)
- PIK3R2: megalencephaly-polymicrogyria-polydactyly-hydrocephalus syndrome 1 (OMIM:603387)
- PIP5K1C: lethal congenital contracture syndrome 3 (OMIM:611369)
- PLEC (plectin): Plectin-related limb-girdle muscular dystrophy R17 (ORPHA:254361, frequent); autosomal recessive limb-girdle muscular dystrophy type 2Q (OMIM:613723)
- PLP1: hereditary spastic paraplegia 2 (OMIM:312920)
- PLXND1: Moebius syndrome (ORPHA:570, occasional)
- PMP22: Charcot-Marie-Tooth disease type 1A (ORPHA:101081, frequent); Roussy-Lévy syndrome (ORPHA:3115, occasional)
- PNKP: microcephaly, seizures, and developmental delay (OMIM:613402)
- PNPT1: combined oxidative phosphorylation defect type 13 (OMIM:614932, 1/2)
- POGLUT1: autosomal recessive limb-girdle muscular dystrophy type 2R1 (OMIM:617232, 1/1)
- POLG: progressive external ophthalmoplegia with mitochondrial DNA deletions, autosomal dominant 1 (OMIM:157640); sensory ataxic neuropathy, dysarthria, and ophthalmoparesis (OMIM:607459, 2/7)
- POLR2A: neurodevelopmental disorder with hypotonia and variable intellectual and behavioral abnormalities (OMIM:618603, 4/15)
- POLRMT: combined oxidative phosphorylation deficiency 55 (OMIM:619743, 1/8)
- POMGNT1 (protein O-linked mannose N-acetylglucosaminyltransferase 1 (beta 1,2-)): Walker-Warburg syndrome (ORPHA:899, very frequent)
- POMGNT2: Walker-Warburg syndrome (ORPHA:899, very frequent)
- POMK: Walker-Warburg syndrome (ORPHA:899, very frequent)
- POMT1: Walker-Warburg syndrome (ORPHA:899, very frequent)
- POMT2: Walker-Warburg syndrome (ORPHA:899, very frequent)
- POPDC1: autosomal recessive limb-girdle muscular dystrophy type 2X (OMIM:616812)
- PPIB: Autosomal dominant optic atrophy, classic form (ORPHA:98673, very rare)
- PRPH: Amyotrophic lateral sclerosis (ORPHA:803, frequent); amyotrophic lateral sclerosis type 1 (OMIM:105400)
- PRUNE1: neurodevelopmental disorder with microcephaly, hypotonia, and variable brain anomalies (OMIM:617481, 7/8)
- PRX: Charcot-Marie-Tooth disease type 4F (OMIM:614895)
- PSMB8: proteasome-associated autoinflammatory syndrome 1 (OMIM:256040, 12/24)
- PSMG2: proteasome-associated autoinflammatory syndrome 4 (OMIM:619183, 1/1)
- PTEN: Bannayan-Riley-Ruvalcaba syndrome (ORPHA:109, occasional)
- PYCR2: PYCR2-related microcephaly-progressive leukoencephalopathy (ORPHA:481152, frequent); leukodystrophy, hypomyelinating, 10 (OMIM:616420, 4/4)
- PYGM: Glycogen storage disease due to muscle glycogen phosphorylase deficiency (ORPHA:368, occasional)
- RBCK1: polyglucosan body myopathy 1 with or without immunodeficiency (OMIM:615895, 2/3)
- RBM28: ANE syndrome (OMIM:612079, 3/5)
- RBSN: congenital myelofibrosis with anemia, neutropenia, developmental delay, and ocular abnormalities (OMIM:620939, 1/1)
- RECQL: RECON progeroid syndrome (OMIM:620370, 1/3)
- REEP1: spinal muscular atrophy, distal, autosomal recessive, 6 (OMIM:620011, 2/2); hereditary spastic paraplegia 31 (OMIM:610250)
- RETREG1: Hereditary sensory and autonomic neuropathy type 2 (ORPHA:970, very frequent)
- REV3L (REV3 like, DNA directed polymerase zeta catalytic subunit): Moebius syndrome (ORPHA:570, occasional)
- RFC4: Morimoto-Ryu-Malicdan neuromuscular syndrome (OMIM:621010, 1/1)
- RNASEH1: progressive external ophthalmoplegia with mitochondrial DNA deletions, autosomal recessive 2 (OMIM:616479); Adult-onset chronic progressive external ophthalmoplegia with mitochondrial myopathy (ORPHA:329336, frequent)
- RNF31: immunodeficiency 115 with autoinflammation (OMIM:620632, 1/2)
- RPS6KA3: Coffin-Lowry syndrome (ORPHA:192, occasional)
- RRM1: progressive external ophthalmoplegia with mitochondrial dna deletions, autosomal recessive 6 (OMIM:620647, 2/5)
- RRM2B: Kearns-Sayre syndrome (ORPHA:480, frequent); Adult-onset chronic progressive external ophthalmoplegia with mitochondrial myopathy (ORPHA:329336, frequent)
- RTN2: hereditary spastic paraplegia 12 (OMIM:604805, 3/30)
- RXYLT1: Walker-Warburg syndrome (ORPHA:899, very frequent)
- RYR1: congenital multicore myopathy with external ophthalmoplegia (OMIM:255320, 1/1); central core myopathy (OMIM:117000); Congenital multicore myopathy with external ophthalmoplegia (ORPHA:98905, occasional)
- RYR3: congenital myopathy 20 (OMIM:620310, 1/2)
- SALL4: Duane retraction syndrome (ORPHA:233, occasional)
- SBF1: Charcot-Marie-Tooth disease type 4B3 (OMIM:615284, 3/3)
- SCAPER: Bardet-Biedl syndrome (ORPHA:110, occasional)
- SCLT1: Bardet-Biedl syndrome (ORPHA:110, occasional)
- SCN4A: Hyperkalemic periodic paralysis (ORPHA:682, occasional); potassium-aggravated myotonia (OMIM:608390, 1/2)
- SCN5A: Isolated atrial standstill (ORPHA:1344, occasional)
- SCN9A: Hereditary sensory and autonomic neuropathy type 2 (ORPHA:970, very frequent)
- SCYL1: acute infantile liver failure-cerebellar ataxia-peripheral sensory motor neuropathy syndrome (OMIM:616719, 3/3)
- SCYL2: Neurogenic arthrogryposis multiplex congenita (ORPHA:1143, frequent)
- SDCCAG8: Bardet-Biedl syndrome (ORPHA:110, occasional)
- SDHA: Isolated succinate-CoQ reductase deficiency (ORPHA:3208, occasional)
- SDHAF1: Isolated succinate-CoQ reductase deficiency (ORPHA:3208, occasional)
- SDHB: Isolated succinate-CoQ reductase deficiency (ORPHA:3208, occasional)
- SDHD: Isolated succinate-CoQ reductase deficiency (ORPHA:3208, occasional)
- SELENON: Rigid spine syndrome (ORPHA:97244, frequent)
- SEPTIN9: amyotrophic neuralgia (OMIM:162100)
- SETX: Amyotrophic lateral sclerosis type 4 (ORPHA:357043, frequent)
- SFXN4: growth and developmental delay-hypotonia-vision impairment-lactic acidosis syndrome (OMIM:615578, 1/2)
- SGCG: autosomal recessive limb-girdle muscular dystrophy type 2C (OMIM:253700, 20/20)
- SIGMAR1: Juvenile amyotrophic lateral sclerosis (ORPHA:300605, very frequent)
- SIL1: Marinesco-Sjögren syndrome (ORPHA:559, frequent); Marinesco-Sjogren syndrome (OMIM:248800)
- SLC12A6: agenesis of the corpus callosum with peripheral neuropathy (OMIM:218000)
- SLC16A2: Allan-Herndon-Dudley syndrome (ORPHA:59, frequent)
- SLC25A19: progressive demyelinating neuropathy with bilateral striatal necrosis (OMIM:613710, 2/4)
- SLC25A4: mitochondrial DNA depletion syndrome 12B (cardiomyopathic type), autosomal recessive (OMIM:615418, 1/1)
- SLC25A46: Pontocerebellar hypoplasia type 1 (ORPHA:2254, very frequent)
- SLC33A1: hereditary spastic paraplegia 42 (OMIM:612539)
- SLC46A1: Hereditary folate malabsorption (ORPHA:90045, occasional)
- SLC52A3: Brown-Vialetto-van Laere syndrome 1 (OMIM:211530, 2/9)
- SLC5A7: congenital myasthenic syndrome 20 (OMIM:617143, 1/5)
- SLC6A1: Proximal 3p25.3 microdeletion syndrome (ORPHA:435638, occasional)
- SLC6A11: Proximal 3p25.3 microdeletion syndrome (ORPHA:435638, occasional)
- SLC7A7: lysinuric protein intolerance (OMIM:222700)
- SLC9A6: Christianson syndrome (OMIM:300243)
- SMCHD1: Facioscapulohumeral dystrophy (ORPHA:269, very frequent)
- SMN1: spinal muscular atrophy, type II (OMIM:253550)
- SMPD1: Niemann-Pick disease type A (OMIM:257200, 10/10)
- SOD1: Amyotrophic lateral sclerosis (ORPHA:803, frequent); amyotrophic lateral sclerosis type 1 (OMIM:105400)
- SORD: Juvenile amyotrophic lateral sclerosis (ORPHA:300605, very frequent)
- SPART: Autosomal recessive spastic paraplegia type 20 (ORPHA:101000, frequent)
- SPG11: Juvenile amyotrophic lateral sclerosis (ORPHA:300605, very frequent); hereditary spastic paraplegia 11 (OMIM:604360)
- SPRTN: progeroid features-hepatocellular carcinoma predisposition syndrome (OMIM:616200, 2/2)
- SPTAN1: spastic paraplegia 91, autosomal dominant, with or without cerebellar ataxia (OMIM:620538, 3/5)
- SPTLC1: Juvenile amyotrophic lateral sclerosis (ORPHA:300605, very frequent); neuropathy, hereditary sensory and autonomic, type 1A (OMIM:162400, 1/1)
- SPTLC2: Juvenile amyotrophic lateral sclerosis (ORPHA:300605, very frequent)
- SQSTM1: distal myopathy with rimmed vacuoles (OMIM:617158); Amyotrophic lateral sclerosis (ORPHA:803, frequent); frontotemporal dementia and/or amyotrophic lateral sclerosis 3 (OMIM:616437)
- STAC3: Native American myopathy (ORPHA:168572, frequent); Bailey-Bloch congenital myopathy (OMIM:255995)
- STAT1: autoimmune enteropathy and endocrinopathy - susceptibility to chronic infections syndrome (OMIM:614162, 1/5)
- STING1 (stimulator of interferon response cGAMP interactor 1): STING-associated vasculopathy with onset in infancy (OMIM:615934, 2/6)
- SUCLA2: Mitochondrial DNA depletion syndrome, encephalomyopathic form with methylmalonic aciduria (ORPHA:1933, very frequent); mitochondrial DNA depletion syndrome, encephalomyopathic form with methylmalonic aciduria (OMIM:612073, 12/12)
- SUCLG1: Fatal infantile lactic acidosis with methylmalonic aciduria (ORPHA:17, frequent); mitochondrial DNA depletion syndrome 9 (OMIM:245400)
- SURF1: Charcot-Marie-Tooth disease type 4K (OMIM:616684)
- SYNE1: Autosomal recessive ataxia, Beauce type (ORPHA:88644, frequent); Juvenile amyotrophic lateral sclerosis (ORPHA:300605, very frequent)
- TAF15 (TATA-box binding protein associated factor 15): Amyotrophic lateral sclerosis (ORPHA:803, frequent)
- TARDBP: Juvenile amyotrophic lateral sclerosis (ORPHA:300605, very frequent); Amyotrophic lateral sclerosis (ORPHA:803, frequent); amyotrophic lateral sclerosis type 10 (OMIM:612069)
- TBC1D23: pontocerebellar hypoplasia, type 11 (OMIM:617695)
- TBCD: Early-onset progressive diffuse brain atrophy-microcephaly-muscle weakness-optic atrophy syndrome (ORPHA:496641, very frequent); early-onset progressive diffuse brain atrophy-microcephaly-muscle weakness-optic atrophy syndrome (OMIM:617193, 6/8)
- TBCK: TBCK-related encephalopathy-severe hypotonia-craniofacial dysmorphism syndrome (ORPHA:488632, frequent)
- TBK1: Amyotrophic lateral sclerosis (ORPHA:803, frequent); frontotemporal dementia and/or amyotrophic lateral sclerosis 4 (OMIM:616439)
- TGFB1: Camurati-Engelmann disease (OMIM:131300); Camurati-Engelmann disease (ORPHA:1328, frequent)
- TGFB2 (transforming growth factor beta 2): Camurati-Engelmann disease 2 (OMIM:606631)
- TIMMDC1: mitochondrial complex I deficiency, nuclear type 31 (OMIM:618251, 2/3)
- TK2: autosomal recessive progressive external ophthalmoplegia with mitochondrial DNA deletions 3 (OMIM:617069, 2/2)
- TMEM43: Emery-Dreifuss muscular dystrophy 7, autosomal dominant (OMIM:614302, 1/2)
- TNFRSF1B: Sézary syndrome (ORPHA:3162, occasional)
- TNNT1: nemaline myopathy 5C, autosomal dominant (OMIM:620389, 1/2)
- TNXB: Classical-like Ehlers-Danlos syndrome type 1 (ORPHA:230839, frequent)
- TOE1 (target of EGR1, exonuclease): Pontocerebellar hypoplasia type 7 (ORPHA:284339, frequent); pontocerebellar hypoplasia type 7 (OMIM:614969, 3/3)
- TPI1: Triose phosphate-isomerase deficiency (ORPHA:868, very frequent); triosephosphate isomerase deficiency (OMIM:615512)
- TPM2: congenital myopathy 23 (OMIM:609285)
- TPM3: Intermediate nemaline myopathy (ORPHA:171433, frequent)
- TREM2: Amyotrophic lateral sclerosis (ORPHA:803, frequent)
- TRIM32: Bardet-Biedl syndrome (ORPHA:110, occasional)
- TRMT2B: Juvenile amyotrophic lateral sclerosis (ORPHA:300605, very frequent)
- TTC19: mitochondrial complex III deficiency nuclear type 2 (OMIM:615157, 1/4)
- TTC8: Bardet-Biedl syndrome (ORPHA:110, occasional)
- TTN: autosomal recessive limb-girdle muscular dystrophy type 2J (OMIM:608807); Hereditary myopathy with early respiratory failure (ORPHA:178464, frequent)
- TTPA: Ataxia with vitamin E deficiency (ORPHA:96, occasional)
- TUBA4A: spastic ataxia 11, autosomal dominant (OMIM:621226, 1/12)
- TUBB2B (tubulin beta 2B class IIb): Dysequilibrium syndrome (ORPHA:1766, frequent)
- TWNK: sensory ataxic neuropathy, dysarthria, and ophthalmoparesis (OMIM:607459, 2/7)
- UBA1: Infantile-onset X-linked spinal muscular atrophy (ORPHA:1145, very frequent)
- UBQLN2: Juvenile amyotrophic lateral sclerosis (ORPHA:300605, very frequent); Amyotrophic lateral sclerosis (ORPHA:803, frequent)
- UNC13A: Amyotrophic lateral sclerosis (ORPHA:803, frequent)
- USP8: ACTH-secreting pituitary adenoma (OMIM:219090)
- VAPB: Amyotrophic lateral sclerosis (ORPHA:803, frequent); amyotrophic lateral sclerosis type 8 (OMIM:608627)
- VCP (valosin containing protein): frontotemporal dementia and/or amyotrophic lateral sclerosis 6 (OMIM:613954); Amyotrophic lateral sclerosis (ORPHA:803, frequent)
- VIPAS39: Arthrogryposis-renal dysfunction-cholestasis syndrome (ORPHA:2697, occasional)
- VLDLR: Dysequilibrium syndrome (ORPHA:1766, frequent)
- VMA21: X-linked myopathy with excessive autophagy (OMIM:310440)
- VMA22: CCDC115-CDG (OMIM:616828)
- VPS13A: VPS13A-related neurodegenerative disease (OMIM:200150)
- VPS33B (VPS33B late endosome and lysosome associated): Arthrogryposis-renal dysfunction-cholestasis syndrome (ORPHA:2697, occasional)
- VRK1: neuronopathy, distal hereditary motor, autosomal recessive 10 (OMIM:620542, 7/8); Pontocerebellar hypoplasia type 1 (ORPHA:2254, very frequent)
- WARS2: neurodevelopmental disorder, mitochondrial, with abnormal movements and lactic acidosis, with or without seizures (OMIM:617710)
- WDPCP: Bardet-Biedl syndrome (ORPHA:110, occasional)
- WDR81: Dysequilibrium syndrome (ORPHA:1766, frequent)
- WNK1: Hereditary sensory and autonomic neuropathy type 2 (ORPHA:970, very frequent)
- WRN: Werner syndrome (ORPHA:902, frequent)
- ZBTB20: Primrose syndrome (OMIM:259050, 1/6)

Genes in whose patients this phenotype was looked for and not seen (8):
- SCO2 : myopia 6 (OMIM:608908, 0/6)
- TMTC3 (transmembrane O-mannosyltransferase targeting cadherins 3): lissencephaly 8 (OMIM:617255, 0/9)
- GNE : thrombocytopenia 12 with or without myopathy (OMIM:620757, 0/9)
- POLG : progressive external ophthalmoplegia with mitochondrial DNA deletions, autosomal recessive 1 (OMIM:258450, 0/1)
- CACHD1 (cache domain containing 1): Davis-Wells syndrome (OMIM:621566, 0/4)
- AIFM1 : X-linked hereditary sensory and autonomic neuropathy with hearing loss (OMIM:300614, 0/16)
- RAB3A (RAB3A, member RAS oncogene family): Spinocerebellar ataxia 52 (OMIM:621535, 0/19)
- PPFIA3 (PPFI scaffold protein A3): PPFIA3-related neurodevelopmental disorder (OMIM:621122, 0/2)

Further genes annotated to more specific terms (221):
ABCA1, ABCD3, ABHD12, ACADSB, ACTB, ACTN2, ADAMTS15, ADCY6, ADSS1, AFG3L2, AGL, AHDC1, AIMP1, ANO5, APTX, ARHGAP19, ARMC5, ARSI, ATAD3A, ATL1, ATL3, ATP1A1, ATP7A, ATRX, BAG3,
BIN1, BORCS8, BRAF, BSCL2, C19orf12, C2orf69, CADM3, CAPN3, CARS1, CAV3, CCT5, CDH23, CEP126, CHP1, CHRNA1, COA7, COASY, COL6A3, COMP, COQ7, COX18, CPLANE1, CUL4B, CYP27A1, CYP7B1,
DALRD3, DCAF8, DES, DNA2, DNAJB2, DNAJC19, DNM2, DOK7, DPM3, DST, DYNC1H1, EGR2, FARS2, FBLN5, FBXO38, FGD4, FITM2, FLRT1, FUCA1, FXN, GAN, GARS1, GBA2, GBF1, GIPC1,
GJB1, GLDN, GMPPB, GNB4, GPR35, GTPBP2, GUK1, GYG1, HARS1, HK1, HMGCR, HNRNPDL, HSPB1, HSPB3, HYCC1, IBA57, IDUA, IGHMBP2, INF2, INPP4A, INPP5K, ITPR1, ITPR3, JAG1, JPH1,
KAT6A, KCNK9, KDM1A, KDM5C, KIF1B, KIF1C, KIF21A, KIF5A, KLC2, KLHL9, KRT14, KRT5, LAMP2, LDB3, LITAF, LMNB2, LRSAM1, MAG, MAGEL2, MED25, MEGF10, MGME1, MME, MORC2, MRE11,
MST1, MSTO1, MT-TE, MTMR14, MTMR2, MYH14, MYH7, MYOD1, MYOT, MYPN, NAA60, NAGA, NDC1, NDRG1, NDUFA9, NEMF, NEXMIF, NGLY1, NOTCH2NLC, NR3C1, NUTM2B-AS1, PAX3, PDK3, PDXK, PEX10,
PEX6, PIK3R5, PLEKHG5, PLOD3, PMP2, PNPLA2, PNPLA6, POLR3A, PRPS1, PTRH2, PTRHD1, PUS1, PYROXD1, RAB7A, RAI1, RAPSN, RILPL1, RNF170, SACS, SBF2, SCO2, SEMA4D, SGCA, SGCB, SGCD,
SH3TC2, SLC18A3, SLC25A21, SLC39A13, SLC52A2, SLC5A6, SMN2, SOX10, SPAST, SPEG, SPTBN4, STIM1, STUB1, SVBP, SYNE2, SYT2, TBCE, TCAP, TCF4, TDP1, TFG, TIA1, TIMM8A, TNR, TOR1AIP1,
TP53, TRAPPC11, TRIM2, TRIP4, TRPV4, TUBA1A, TYMP, UBAP1, UBAP2L, UNC45B, USP48, VAMP1, VPS13D, VWA1, WARS1, WASHC5, YARS1, YARS2, YY1, ZC4H2, ZFYVE26
